Curated Gene Ontology annotations of one organism
Evidence codes: ISS sequence or structural similarity

cytochrome-c oxidase activity (molecular function, GO:0004129)
- COX1 (Cytochrome c oxidase subunit 1): enables, ISS
- COX3 (Cytochrome c oxidase subunit 3): enables, ISS

mitochondrial inner membrane (cellular component, GO:0005743)
- COX1: located in, ISS
- COX3: located in, ISS

Organism: Aegilops columnaris
